Disease: Kearns-Sayre syndrome
Species: Rattus norvegicus
Database: Rat Genome Database disease ontology annotations
Description: A chronic progressive external ophthalmoplegia characterized by progressive external ophthalmoplegia, pigmentary retinopathy, and one or more of heart block, cerebellar ataxia, or a cerebrospinal fluid protein level above 100 mg/dl, that has material basis in deletion of mitochondrial DNA. Onset is before 20 years of age.
Identifier: DOID:12934
Synonyms: chronic progressive external ophthalmoplegia with myopathy; CPEO with myopathies; CPEO with myopathy; CPEO with ragged-red fibers; Kearn Sayre Mitochondrial Cytopathy; Kearns-Sayre Mitochondrial Cytopathy
Parent terms: is a cardiomyopathy; is a retinitis pigmentosa; is a chronic progressive external ophthalmoplegia; is a syndrome; is a Mitochondrial Cytopathy
Evidence codes: ISO sequence orthology; ISS sequence or structural similarity

Genes annotated directly (4):
- Il1a (interleukin 1 alpha): ISO from CTD PMID:7979221
- Ppargc1a (PPARG coactivator 1 alpha): ISO PMID:23406886
- Il1b (interleukin 1 beta): ISO from CTD PMID:7979221
- Tfam (transcription factor A, mitochondrial): ISS from MouseDO
